Lagorchestes hirsutus: curated Gene Ontology annotations
Source: UniProt-GOA
Evidence codes: ISS sequence or structural similarity

mitochondrial inner membrane (cellular component, GO:0005743)
- MT-ND4L (NADH-ubiquinone oxidoreductase chain 4L): located in, ISS

respiratory chain complex I (cellular component, GO:0045271)
- MT-ND4L: part of, ISS

NADH dehydrogenase (ubiquinone) activity (molecular function, GO:0008137)
- MT-ND4L: enables, ISS
